Organism: Homo sapiens
Source: miEAA, NPInter mature

microRNAs (6):
- hsa-miR-145-3p
- hsa-miR-328-3p
- hsa-miR-582-3p
- hsa-miR-877-3p
- hsa-miR-5195-3p
- hsa-miR-384

microRNA set: RP4-610C12.4
